nail and teeth abnormalities-marginal palmoplantar keratoderma-oral hyperpigmentation syndrome
Homo sapiens, GenCC gene-disease validity submissions

Identifier: MONDO:0014460

Genes (1):
- GRHL2 (grainyhead like transcription factor 2): moderate (autosomal recessive, Ambry Genetics); strong (autosomal recessive, Labcorp Genetics (formerly Invitae)) PMID:390625 PMID:25152456; supportive (autosomal recessive, Orphanet) PMID:25152456; strong (autosomal recessive, G2P); 1 more
